# PMC3179938__F3

Organism: Homo sapiens
Source: Harmonizome dataset PFOCR Pathway Figure Associations 2024
Set type: pathway
Association: protein-pathway associations extracted from figures in published literature
Measurement: association by literature curation

Top IPA generated network (Pathway Figure Optical Character Recognition, )

Genes (10):
ALOX12, ALOX15, CD40, IRGM, KLRB1, LILRA2, PIBF1, PLIN2, SOCS4, ZNF668

Study: PMC3179938
Link: https://pfocr.wikipathways.org/figures/PMC3179938__F3.html
